Gene list: sac
Species: Homo sapiens
Database: Harmonizome dataset GeneRIF Biological Term Annotations
Set type: biological term
Association: gene-biological term associations from literature-supported statements describing functions of genes
Measurement: association by literature curation

Genes (72):
- ADCY10 (adenylate cyclase 10)
- AFP (alpha fetoprotein)
- ALOX5 (arachidonate 5-lipoxygenase)
- ALPP (alkaline phosphatase, placental)
- AQP2 (aquaporin 2)
- AURKB (aurora kinase B)
- AVP (arginine vasopressin)
- AVPR2 (arginine vasopressin receptor 2)
- BIRC6 (baculoviral IAP repeat containing 6)
- BLM (BLM RecQ like helicase)
- BUB1 (BUB1 mitotic checkpoint serine/threonine kinase)
- BUB3 (BUB3 mitotic checkpoint protein)
- CCDC47 (coiled-coil domain containing 47)
- CCNA2 (cyclin A2)
- CDC20 (cell division cycle 20)
- CDX2 (caudal type homeobox 2)
- CFTR (CF transmembrane conductance regulator)
- CHM (CHM Rab escort protein)
- CUBN (cubilin)
- CUL3 (cullin 3)
- DNMT3B (DNA methyltransferase 3 beta)
- DVL2 (dishevelled segment polarity protein 2)
- ENPP2 (ectonucleotide pyrophosphatase/phosphodiesterase 2)
- EPCAM (epithelial cell adhesion molecule)
- FGF1 (fibroblast growth factor 1)
- GATA1 (GATA binding protein 1)
- GATA6 (GATA binding protein 6)
- GDF3 (growth differentiation factor 3)
- GPC3 (glypican 3)
- HLA-G (major histocompatibility complex, class I, G)
- INCENP (inner centromere protein)
- KCNH2 (potassium voltage-gated channel subfamily H member 2)
- KCNJ13 (potassium inwardly rectifying channel subfamily J member 13)
- KIT (KIT proto-oncogene, receptor tyrosine kinase)
- KRT7 (keratin 7)
- LIN28A (lin-28 RNA binding posttranscriptional regulator A)
- LRP2 (LDL receptor related protein 2)
- MAD1L1 (mitotic arrest deficient 1 like 1)
- MAD2L1 (mitotic arrest deficient 2 like 1)
- MAD2L1BP (MAD2L1 binding protein)
- MOK (MOK protein kinase)
- MTNR1A (melatonin receptor 1A)
- MUC1 (mucin 1, cell surface associated)
- NKX2-5 (NK2 homeobox 5)
- NR5A1 (nuclear receptor subfamily 5 group A member 1)
- PAWR (pro-apoptotic WT1 regulator)
- PLK1 (polo like kinase 1)
- POU5F1 (POU class 5 homeobox 1)
- RMI1 (RecQ mediated genome instability 1)
- RMI2 (RecQ mediated genome instability 2)
- RUNX3 (RUNX family transcription factor 3)
- SALL4 (spalt like transcription factor 4)
- SCNN1A (sodium channel epithelial 1 subunit alpha)
- SCNN1B (sodium channel epithelial 1 subunit beta)
- SCNN1G (sodium channel epithelial 1 subunit gamma)
- SGO2 (shugoshin 2)
- SKAP1 (src kinase associated phosphoprotein 1)
- SLC1A3 (solute carrier family 1 member 3)
- SLC2A3 (solute carrier family 2 member 3)
- SLC9A1 (solute carrier family 9 member A1)
- SLC9A2 (solute carrier family 9 member A2)
- SLC9A3 (solute carrier family 9 member A3)
- SNCG (synuclein gamma)
- SPDYC (speedy/RINGO cell cycle regulator family member C)
- TOP3A (DNA topoisomerase III alpha)
- TP53 (tumor protein p53)
- TP63 (tumor protein p63)
- TPR (translocated promoter region, nuclear basket protein)
- TRPV4 (transient receptor potential cation channel subfamily V member 4)
- TTK (TTK protein kinase)
- UBE2S (ubiquitin conjugating enzyme E2 S)
- VHL (von Hippel-Lindau tumor suppressor)
